Global developmental delay (part 6 of 7)
Homo sapiens, Human Phenotype Ontology gene annotations

A delay in the achievement of motor or mental milestones in the domains of development of a child, including motor skills, speech and language, cognitive skills, and social and emotional skills. This term should only be used to describe children younger than five years of age.

Identifier: HP:0001263
Synonyms: Delayed cognitive development; Delayed development; Delayed developmental milestones; Delayed intellectual development; Delayed milestones; Delayed psychomotor development
Parent terms: is a Neurodevelopmental delay
Child terms with annotated genes: Mild global developmental delay (113); Moderate global developmental delay (42); Severe global developmental delay (271); Profound global developmental delay (83)

Genes with this phenotype in their diseases, continued:
- RDH12: Leber congenital amaurosis (ORPHA:65, occasional)
- REEP1 (receptor accessory protein 1): spinal muscular atrophy, distal, autosomal recessive, 6 (OMIM:620011, 1/1)
- REL: 2p15p16.1 microdeletion syndrome (ORPHA:261349, very frequent)
- RELN: Norman-Roberts syndrome (OMIM:257320, 6/6)
- RERE: RERE-related neurodevelopmental syndrome (ORPHA:494344, frequent); neurodevelopmental disorder with or without anomalies of the brain, eye, or heart (OMIM:616975, 10/10); 1p36 deletion syndrome (ORPHA:1606, very frequent)
- RET: multiple endocrine neoplasia type 2B (OMIM:162300)
- RFC4: Morimoto-Ryu-Malicdan neuromuscular syndrome (OMIM:621010, 1/1)
- RFT1: RFT1-CDG (ORPHA:244310, obligate); RFT1-congenital disorder of glycosylation (OMIM:612015, 1/1)
- RFWD3: Fanconi anemia (ORPHA:84, frequent)
- RFXANK: MHC class II deficiency 2 (OMIM:620815, 2/16)
- RFXAP (regulatory factor X associated protein): MHC class II deficiency 4 (OMIM:620817, 1/3)
- RHOBTB2 (Rho related BTB domain containing 2): Early infantile developmental and epileptic encephalopathy (ORPHA:1934, very frequent); developmental and epileptic encephalopathy, 64 (OMIM:618004, 10/10)
- RIC1: Catifa syndrome (OMIM:618761, 10/10)
- RIMS2: cone-rod synaptic disorder syndrome, congenital nonprogressive (OMIM:618970)
- RLIM: intellectual disability, X-linked 61 (OMIM:300978)
- RMND1 (required for meiotic nuclear division 1 homolog): combined oxidative phosphorylation defect type 11 (OMIM:614922)
- RMP64: anauxetic dysplasia 3 (OMIM:618853, 4/5)
- RMRP: anauxetic dysplasia 1 (OMIM:607095, 1/2)
- RNASEH2A: Aicardi-Goutières syndrome (ORPHA:51, very frequent)
- RNASEH2B (ribonuclease H2 subunit B): Aicardi-Goutières syndrome (ORPHA:51, very frequent)
- RNASEH2C: Aicardi-Goutières syndrome (ORPHA:51, very frequent)
- RNASET2: cystic leukoencephalopathy without megalencephaly (OMIM:612951, 7/7)
- RNF113A: Trichothiodystrophy (ORPHA:33364, occasional)
- RNF125: Tenorio syndrome (OMIM:616260)
- RNF168: RIDDLE syndrome (ORPHA:420741, occasional)
- RNF31: immunodeficiency 115 with autoinflammation (OMIM:620632, 1/2)
- RNU12: craniosynostosis-anal anomalies-porokeratosis syndrome (OMIM:603116, 4/7); Craniosynostosis-anal anomalies-porokeratosis syndrome (ORPHA:85199, frequent)
- RNU2-2: developmental and epileptic encephalopathy 119 (OMIM:621304, 14/14)
- RNU4-2: neurodevelopmental disorder with hypotonia, brain anomalies, distinctive facies, and absent language (OMIM:620851, 16/16)
- RNU4ATAC: Lowry-Wood syndrome (OMIM:226960, 1/2); Roifman syndrome (OMIM:616651, 5/6); Microcephalic osteodysplastic primordial dwarfism types I and III (ORPHA:2636, very frequent)
- RNU5B-1: neurodevelopmental disorder with seizures and joint laxity (OMIM:621302, 1/1)
- RNU6ATAC: Mendez-Johnson immunoneurologic syndrome (OMIM:621585, 2/5)
- RNU7-1: Aicardi-Goutières syndrome (ORPHA:51, very frequent); Aicardi-Goutieres syndrome 9 (OMIM:619487, 16/16)
- ROBO1: Pituitary stalk interruption syndrome (ORPHA:95496, occasional); neurooculorenal syndrome (OMIM:620305, 4/5)
- ROBO3 (roundabout guidance receptor 3): gaze palsy, familial horizontal, with progressive scoliosis 1 (OMIM:607313, 1/1)
- ROGDI: amelocerebrohypohidrotic syndrome (OMIM:226750, occasional)
- ROR2: autosomal recessive Robinow syndrome (OMIM:268310)
- RORA: intellectual developmental disorder with or without epilepsy or cerebellar ataxia (OMIM:618060)
- RORB: epilepsy, idiopathic generalized, susceptibility to, 15 (OMIM:618357)
- RPE65: Leber congenital amaurosis (ORPHA:65, occasional)
- RPGRIP1: Leber congenital amaurosis (ORPHA:65, occasional); Leber congenital amaurosis 6 (OMIM:613826, 6/30)
- RPGRIP1L (RPGRIP1 like): Joubert syndrome with renal defect (ORPHA:220497, very frequent); COACH Syndrome 3 (OMIM:619113, 2/2); Joubert syndrome 7 (OMIM:611560)
- RPIA: ribose-5-P isomerase deficiency (OMIM:608611, 11/11)
- RPL10: intellectual developmental disorder, X-linked, syndromic 35 (OMIM:300998, 4/4)
- RPL35A: Diamond-Blackfan anemia 5 (OMIM:612528)
- RPS19: Diamond-Blackfan anemia 1 (OMIM:105650, 1/10)
- RPS28: Diamond-Blackfan anemia 15 with mandibulofacial dysostosis (OMIM:606164, 2/2)
- RPS6KA3: Coffin-Lowry syndrome (OMIM:303600, 1/1)
- RREB1: 22q11.2 deletion syndrome (ORPHA:567, frequent)
- RSRC1: intellectual developmental disorder, autosomal recessive 70 (OMIM:618402, 5/5)
- RTEL1: dyskeratosis congenita, autosomal recessive 5 (OMIM:615190, very frequent); Hoyeraal-Hreidarsson syndrome (ORPHA:3322, very frequent); Dyskeratosis congenita (ORPHA:1775, frequent)
- RTL1: Kagami-Ogata syndrome due to paternal uniparental disomy of chromosome 14 (ORPHA:96334, very frequent); Kagami-Ogata syndrome due to maternal 14q32.2 hypermethylation (ORPHA:254534, very frequent); Kagami-Ogata syndrome due to maternal 14q32.2 microdeletion (ORPHA:254528, very frequent)
- RUBCN: autosomal recessive spinocerebellar ataxia 15 (OMIM:615705, 2/2)
- RUSC2 (RUN and SH3 domain containing 2): intellectual developmental disorder, autosomal recessive 61 (OMIM:617773)
- RXYLT1 (ribitol xylosyltransferase 1): Walker-Warburg syndrome (ORPHA:899, very frequent)
- RYR3: congenital myopathy 20 (OMIM:620310, 1/2)
- SALL1: Townes-Brocks syndrome 1 (OMIM:107480, 23/89)
- SALL4: Duane retraction syndrome (ORPHA:233, occasional)
- SAMD9: MIRAGE syndrome (OMIM:617053, 9/9)
- SAMHD1: Aicardi-Goutières syndrome (ORPHA:51, very frequent); Aicardi-Goutieres syndrome 5 (OMIM:612952, 14/14)
- SARDH: Sarcosinemia (ORPHA:3129, occasional)
- SARS1: neurodevelopmental disorder with microcephaly, ataxia, and seizures (OMIM:617709, 4/4); Autosomal recessive primary microcephaly (ORPHA:2512, very frequent)
- SARS2: hyperuricemia-pulmonary hypertension-renal failure-alkalosis syndrome (OMIM:613845, 3/3)
- SASS6: microcephaly 14, primary, autosomal recessive (OMIM:616402, 4/4); Autosomal recessive primary microcephaly (ORPHA:2512, very frequent)
- SATB1: developmental delay with dysmorphic facies and dental anomalies (OMIM:619228, 35/36); KOHLSCHUTTER-TONZ SYNDROME-LIKE (OMIM:619229, 21/22)
- SATB2: SATB2-associated syndrome due to a pathogenic variant (ORPHA:576283, very frequent); SATB2-associated syndrome due to a chromosomal rearrangement (ORPHA:251028, very frequent); 2q32q33 deletion syndrome (ORPHA:251019, very frequent); 1 more
- SBDS: Shwachman-Diamond syndrome 1 (OMIM:260400)
- SC5D: Lathosterolosis (ORPHA:46059, very frequent)
- SCAF4: Fliedner-Zweier syndrome (OMIM:620511, 11/11)
- SCN1A (sodium voltage-gated channel alpha subunit 1): developmental and epileptic encephalopathy, 6A (OMIM:607208); Non-specific early-onset epileptic encephalopathy (ORPHA:442835, frequent); Epilepsy with myoclonic-atonic seizures (ORPHA:1942, very rare); 1 more
- SCN1B: developmental and epileptic encephalopathy, 52 (OMIM:617350); Early infantile developmental and epileptic encephalopathy (ORPHA:1934, very frequent)
- SCN2A: Early infantile developmental and epileptic encephalopathy (ORPHA:1934, very frequent); developmental and epileptic encephalopathy, 11 (OMIM:613721)
- SCN3A: Non-specific early-onset epileptic encephalopathy (ORPHA:442835, frequent); epilepsy, familial focal, with variable foci 4 (OMIM:617935, 1/5); developmental and epileptic encephalopathy, 62 (OMIM:617938, 6/6)
- SCN8A: Myoclonic epilepsy of infancy (ORPHA:86909, occasional); cognitive impairment with or without cerebellar ataxia (OMIM:614306, 3/3); Non-specific early-onset epileptic encephalopathy (ORPHA:442835, frequent); 1 more
- SCO1: mitochondrial complex IV deficiency, nuclear type 1 (OMIM:220110)
- SCO2: cardioencephalomyopathy, fatal infantile, due to cytochrome c oxidase deficiency 1 (OMIM:604377, 13/14); mitochondrial complex IV deficiency, nuclear type 1 (OMIM:220110)
- SCUBE3: short stature, facial dysmorphism, and skeletal anomalies with or without cardiac anomalies 2 (OMIM:619184, 1/15)
- SCYL1: Acute infantile liver failure-cerebellar ataxia-peripheral sensory motor neuropathy syndrome (ORPHA:466794, frequent)
- SCYL2 (SCY1 like pseudokinase 2): arthrogryposis multiplex congenita 4, neurogenic, with agenesis of the corpus callosum (OMIM:618766, 6/6)
- SDCCAG8: Senior-Loken syndrome (ORPHA:3156, very frequent); Bardet-Biedl syndrome 16 (OMIM:615993, 2/2)
- SDHA: mitochondrial complex II deficiency, nuclear type 1 (OMIM:252011, 1/1)
- SDHD: Mitochondrial Complex II Deficiency Nuclear Type 3 (OMIM:619167, 1/1)
- SEC24C: 22q11.2 deletion syndrome (ORPHA:567, frequent)
- SEC24D: Cole-Carpenter syndrome (ORPHA:2050, occasional)
- SEL1L: neurodevelopmental disorder with hypotonia, poor growth, dysmorphic facies, and agammaglobulinemia (OMIM:621068, 2/2); progressive ataxia absent speech neurodevelopmental disorder with poor growth and dysmorphic facies (OMIM:621067, 5/5)
- SELENON: Rigid spine syndrome (ORPHA:97244, occasional)
- SEMA3E: CHARGE syndrome (ORPHA:138, very frequent)
- SEMA6B: epilepsy, progressive myoclonic, 11 (OMIM:618876, 4/4)
- SEPHS1: Ververi-Brady syndrome 2 (OMIM:621325, 8/8)
- SEPSECS: pontocerebellar hypoplasia type 2D (OMIM:613811, 3/3)
- SERAC1: 3-methylglutaconic aciduria with deafness, encephalopathy, and Leigh-like syndrome (OMIM:614739, 14/14)
- SET: intellectual developmental disorder, autosomal dominant 58 (OMIM:618106, 5/5)
- SETBP1: intellectual developmental disorder, autosomal dominant 29 (OMIM:616078, 1/4)
- SETD1A: neurodevelopmental disorder with speech impairment and dysmorphic facies (OMIM:619056, 14/15); epilepsy, early-onset, with or without developmental delay (OMIM:618832, 1/3)
- SETD1B: intellectual developmental disorder with seizures and language delay (OMIM:619000, 3/3)
- SETD2: autosomal dominant intellectual developmental disorder 70 (OMIM:620157, 3/3); Rabin-Pappas syndrome (OMIM:620155, 12/12); Luscan-Lumish syndrome (OMIM:616831)
- SETD5: intellectual disability-facial dysmorphism syndrome due to SETD5 haploinsufficiency (OMIM:615761, 7/7)
- SF3B4: Nager acrofacial dysostosis (OMIM:154400, 3/11)
- SFTPC (surfactant protein C): surfactant metabolism dysfunction, pulmonary, 2 (OMIM:610913, 2/17)
- SGPL1: nephrotic syndrome 14 (OMIM:617575, 3/8)
- SGSH (N-sulfoglucosamine sulfohydrolase): mucopolysaccharidosis type 3A (OMIM:252900, 72/76)
- SH2B1 (SH2B adaptor protein 1): Distal 16p11.2 microdeletion syndrome (ORPHA:261222, very frequent); Proximal 16p11.2 microdeletion syndrome (ORPHA:261197, very frequent)
- SHANK3: Phelan-McDermid syndrome (OMIM:606232, 23/23)
- SHH: holoprosencephaly 3 (OMIM:142945)
- SHOC2: Noonan syndrome-like disorder with loose anagen hair 1 (OMIM:607721, 5/5)
- SHQ1: neurodevelopmental disorder with dystonia and seizures (OMIM:619922, 3/3)
- SIGMAR1: Juvenile amyotrophic lateral sclerosis (ORPHA:300605, occasional)
- SIK1: Early infantile developmental and epileptic encephalopathy (ORPHA:1934, very frequent); developmental and epileptic encephalopathy, 30 (OMIM:616341, 4/4)
- SIK3: spondyloepimetaphyseal dysplasia, Krakow type (OMIM:618162, 2/2)
- SIL1: Marinesco-Sjogren syndrome (OMIM:248800, 29/29); Marinesco-Sjögren syndrome (ORPHA:559, very frequent)
- SIM1: 6q16 microdeletion syndrome (ORPHA:171829, very frequent); Obesity due to SIM1 deficiency (ORPHA:369873, very frequent)
- SIN3A: chromosome 15q24 deletion syndrome (OMIM:613406, 19/40); 15q24 microdeletion syndrome (ORPHA:94065, very frequent)
- SIX2: SIX2-related frontonasal dysplasia (ORPHA:488437)
- SIX3: holoprosencephaly 2 (OMIM:157170, 1/1)
- SIX6: anophthalmia/microphthalmia-esophageal atresia syndrome (OMIM:206900, 1/1)
- SKI: 1p36 deletion syndrome (ORPHA:1606, very frequent); Shprintzen-Goldberg syndrome (OMIM:182212)
- SKIC2: Trichohepatoenteric syndrome (ORPHA:84064, frequent)
- SKIC3: Trichohepatoenteric syndrome (ORPHA:84064, frequent)
- SKOR2: Valence-Farazi cerebellar ataxia syndrome (OMIM:621386, 1/1)
- SLC10A7: short stature, amelogenesis imperfecta, and skeletal dysplasia with scoliosis (OMIM:618363, very rare)
- SLC12A1: Bartter disease type 1 (OMIM:601678)
- SLC12A2: Delpire-McNeill syndrome (OMIM:619083, 6/6)
- SLC12A5: developmental and epileptic encephalopathy, 34 (OMIM:616645)
- SLC12A6: Corpus callosum agenesis-neuronopathy syndrome (ORPHA:1496, very frequent); agenesis of the corpus callosum with peripheral neuropathy (OMIM:218000, 3/3)
- SLC13A5: Non-specific early-onset epileptic encephalopathy (ORPHA:442835, frequent); developmental and epileptic encephalopathy, 25 (OMIM:615905, 8/8)
- SLC16A1: ketoacidosis due to monocarboxylate transporter-1 deficiency (OMIM:616095)
- SLC17A5: Salla disease (OMIM:604369); free sialic acid storage disease, infantile form (OMIM:269920)
- SLC18A2: brain dopamine-serotonin vesicular transport disease (OMIM:618049, 1/1); Brain dopamine-serotonin vesicular transport disease (ORPHA:352649, very frequent)
- SLC19A1: immunodeficiency 114 (OMIM:620603, 3/4)
- SLC19A2 (solute carrier family 19 member 2): thiamine-responsive megaloblastic anemia syndrome (OMIM:249270, occasional)
- SLC19A3: Infantile spasms-psychomotor retardation-progressive brain atrophy-basal ganglia disease syndrome (ORPHA:263410, very frequent); biotin-responsive basal ganglia disease (OMIM:607483, 2/20)
- SLC1A2: Non-specific early-onset epileptic encephalopathy (ORPHA:442835, frequent); developmental and epileptic encephalopathy, 41 (OMIM:617105, 3/3)
- SLC1A4: spastic tetraplegia-thin corpus callosum-progressive postnatal microcephaly syndrome (OMIM:616657, 2/2)
- SLC20A2: basal ganglia calcification, idiopathic, 1 (OMIM:213600, 2/8)
- SLC22A5: systemic primary carnitine deficiency disease (OMIM:212140, 1/5)
- SLC25A1: D,L-2-hydroxyglutaric aciduria (OMIM:615182, 11/11); myasthenic syndrome, congenital, 23, presynaptic (OMIM:618197, 2/3)
- SLC25A12: developmental and epileptic encephalopathy, 39 (OMIM:612949, 3/3)
- SLC25A13: Citrullinemia type II (ORPHA:247585, occasional)
- SLC25A15: ornithine translocase deficiency (OMIM:238970, 20/20)
- SLC25A20: Carnitine-acylcarnitine translocase deficiency (ORPHA:159, very frequent)
- SLC25A22: Early infantile developmental and epileptic encephalopathy (ORPHA:1934, very frequent)
- SLC25A26: combined oxidative phosphorylation deficiency 28 (OMIM:616794)
- SLC25A36: hyperinsulinemic hypoglycemia, familial, 8 (OMIM:620211, 1/1)
- SLC25A42: metabolic crises, recurrent, with variable encephalomyopathic features and neurologic regression (OMIM:618416, very rare)
- SLC25A46: neuropathy, hereditary motor and sensory, type 6B (OMIM:616505, 3/6); Pontocerebellar hypoplasia type 1 (ORPHA:2254, very frequent)
- SLC26A4: Thyroid hypoplasia (ORPHA:95720, frequent); Athyreosis (ORPHA:95713, frequent)
- SLC2A1: childhood onset GLUT1 deficiency syndrome 2 (OMIM:612126, 2/4); encephalopathy due to GLUT1 deficiency (OMIM:606777); Epilepsy with myoclonic-atonic seizures (ORPHA:1942, very rare); 3 more
- SLC2A10 (solute carrier family 2 member 10): Arterial tortuosity syndrome (ORPHA:3342, occasional)
- SLC2A2: glycogen storage disease due to GLUT2 deficiency (OMIM:227810)
- SLC30A9: psychomotor regression-oculomotor apraxia-movement disorder-nephropathy syndrome (OMIM:617595, 6/6)
- SLC32A1: Early infantile developmental and epileptic encephalopathy (ORPHA:1934, very frequent); developmental and epileptic encephalopathy 114 (OMIM:620774, 3/3)
- SLC35A1: SLC35A1-congenital disorder of glycosylation (OMIM:603585)
- SLC35A2: SLC35A2-congenital disorder of glycosylation (OMIM:300896, 6/7); SLC35A2-CDG (ORPHA:356961, very frequent)
- SLC35A3: autism spectrum disorder - epilepsy - arthrogryposis syndrome (OMIM:615553)
- SLC35B2: leukodystrophy, hypomyelinating, 26, with chondrodysplasia (OMIM:620269, 2/2)
- SLC35C1: leukocyte adhesion deficiency type II (OMIM:266265, 2/2)
- SLC37A4: Glycogen storage disease due to glucose-6-phosphatase deficiency type Ib (ORPHA:79259, frequent)
- SLC38A3 (solute carrier family 38 member 3): Non-specific early-onset epileptic encephalopathy (ORPHA:442835, frequent); developmental and epileptic encephalopathy 102 (OMIM:619881, 10/10)
- SLC39A14: hypermanganesemia with dystonia 2 (OMIM:617013, 2/10); Dystonia-parkinsonism-hypermanganesemia syndrome (ORPHA:521406, frequent)
- SLC39A8: SLC39A8-CDG (OMIM:616721)
- SLC3A1: 2p21 microdeletion syndrome (ORPHA:163693, very frequent)
- SLC45A1 (solute carrier family 45 member 1): intellectual developmental disorder with neuropsychiatric features (OMIM:617532)
- SLC46A1: hereditary folate malabsorption (OMIM:229050); Hereditary folate malabsorption (ORPHA:90045, very frequent)
- SLC4A10: neurodevelopmental disorder with hypotonia and characteristic brain abnormalities (OMIM:620746, 15/16)
- SLC5A6: neurodegeneration, infantile-onset, biotin-responsive (OMIM:618973, 1/1)
- SLC6A1: Epilepsy with myoclonic-atonic seizures (ORPHA:1942, very rare); epilepsy with myoclonic atonic seizures (OMIM:616421, 8/9)
- SLC6A17: intellectual developmental disorder, autosomal recessive 48 (OMIM:616269, 5/5); Progressive essential tremor-speech impairment-facial dysmorphism-intellectual disability-abnormal behavior syndrome (ORPHA:457212, frequent)
- SLC6A19: Hartnup disease (OMIM:234500); Hartnup disease (ORPHA:2116, occasional)
- SLC6A3: Infantile dystonia-parkinsonism (ORPHA:238455, frequent); classic dopamine transporter deficiency syndrome (OMIM:613135, 3/3)
- SLC6A5: hyperekplexia 3 (OMIM:614618, 1/6)
- SLC6A8: creatine transporter deficiency (OMIM:300352, 4/4); X-linked creatine transporter deficiency (ORPHA:52503, very frequent)
- SLC6A9: atypical glycine encephalopathy (OMIM:617301)
- SLC7A7: lysinuric protein intolerance (OMIM:222700, 10/10)
- SLC9A7: intellectual developmental disorder, X-linked 108 (OMIM:301024, 5/5)
- SLF2: Atelis syndrome 1 (OMIM:620184, 7/7)
- SLITRK2 (SLIT and NTRK like family member 2): intellectual developmental disorder, X-linked 111 (OMIM:301107, 8/8)
- SLX4: Fanconi anemia (ORPHA:84, frequent)
- SMAD2: congenital heart defects, multiple types, 8, with or without heterotaxy (OMIM:619657, 2/3)
- SMAD4 (SMAD family member 4): Myhre syndrome (OMIM:139210, 10/12); Myhre syndrome (ORPHA:2588, very frequent)
- SMARCA2: intellectual disability-sparse hair-brachydactyly syndrome (OMIM:601358, 1/3); Nicolaides-Baraitser syndrome (ORPHA:3051, very frequent); blepharophimosis-impaired intellectual development syndrome (OMIM:619293, 14/14)
- SMARCA4: intellectual disability, autosomal dominant 16 (OMIM:614609, 11/11)
- SMARCAL1: Schimke immuno-osseous dysplasia (ORPHA:1830, frequent); Schimke immuno-osseous dysplasia (OMIM:242900, 1/1)
- SMARCB1: intellectual disability, autosomal dominant 15 (OMIM:614608, 4/4)
- SMARCC2: Coffin-Siris syndrome 8 (OMIM:618362, 15/15)
- SMARCD1: Coffin-Siris syndrome 11 (OMIM:618779, 5/5)
- SMARCD2: specific granule deficiency 2 (OMIM:617475, 2/4)
- SMARCE1: Coffin-Siris syndrome 5 (OMIM:616938)
- SMC1A: Cornelia de Lange syndrome 2 (OMIM:300590); developmental and epileptic encephalopathy, 85, with or without midline brain defects (OMIM:301044, 11/11)
- SMC3: Cornelia de Lange syndrome 3 (OMIM:610759, 3/3)
- SMG8: Alzahrani-Kuwahara syndrome (OMIM:619268, 8/8)
- SMG9: heart and brain malformation syndrome (OMIM:616920)
- SMO (smoothened, frizzled class receptor): Curry-Jones syndrome (OMIM:601707, 8/10)
- SMOC1: microphthalmia with limb anomalies (OMIM:206920, 3/4)
- SMPD1: Niemann-Pick disease type A (OMIM:257200, 10/10)
- SMPD4: neurodevelopmental disorder with microcephaly, arthrogryposis, and structural brain anomalies (OMIM:618622, 7/7)
- SMS (spermine synthase): intellectual developmental disorder, X-linked, syndromic, Snyder-Robinson type (OMIM:309583, 2/2)
- SNAP25: congenital myasthenic syndrome 18 (OMIM:616330, 1/1)
- SNAP29: CEDNIK syndrome (ORPHA:66631, very frequent); CEDNIK syndrome (OMIM:609528, 7/7)
- SNF8: developmental and epileptic encephalopathy 115 (OMIM:620783, 3/4)
- SNHG14: Prader-Willi syndrome (OMIM:176270, very frequent)
- SNORD115-1: Prader-Willi syndrome (OMIM:176270, very frequent)
- SNORD116-1: Prader-Willi syndrome (OMIM:176270, very frequent)
- SNORD118: Leukoencephalopathy with calcifications and cysts (ORPHA:542310, occasional); leukoencephalopathy with calcifications and cysts (OMIM:614561, 20/40)
- SNRPN: Prader-Willi syndrome due to paternal deletion of 15q11q13 type 2 (ORPHA:177904, occasional); Prader-Willi syndrome due to paternal deletion of 15q11q13 type 1 (ORPHA:177901, frequent); Prader-Willi syndrome due to imprinting mutation (ORPHA:177910, frequent); 2 more
- SNUPN: muscular dystrophy, limb-girdle, autosomal recessive 29 (OMIM:620793, 2/7)
- SNX14: autosomal recessive spinocerebellar ataxia 20 (OMIM:616354)
- SOBP: impaired intellectual development, anterior maxillary protrusion, and strabismus (OMIM:613671)
- SON: ZTTK syndrome (ORPHA:500150, very frequent); ZTTK syndrome (OMIM:617140, 9/9)
- SORD: Juvenile amyotrophic lateral sclerosis (ORPHA:300605, occasional)
- SOS2: Noonan syndrome 9 (OMIM:616559, 2/5)
- SOX10: Peripheral demyelinating neuropathy-central dysmyelinating leukodystrophy-Waardenburg syndrome-Hirschsprung disease (ORPHA:163746, very frequent); Waardenburg syndrome type 2E (OMIM:611584); PCWH syndrome (OMIM:609136, 1/1)
- SOX18: hypotrichosis-lymphedema-telangiectasia-renal defect syndrome (OMIM:137940, occasional)
- SOX2: Septo-optic dysplasia spectrum (ORPHA:3157, occasional); anophthalmia/microphthalmia-esophageal atresia syndrome (OMIM:206900, 1/1); Anophthalmia/microphthalmia-esophageal atresia syndrome (ORPHA:77298, occasional)
- SOX3: Septo-optic dysplasia spectrum (ORPHA:3157, occasional); intellectual developmental disorder, X-linked, with panhypopituitarism (OMIM:300123)
- SOX4: Coffin-Siris syndrome 10 (OMIM:618506, 4/4)
- SOX5 (SRY-box transcription factor 5): Lamb-Shaffer syndrome (OMIM:616803)
- SOX6: Tolchin-Le Caignec syndrome (OMIM:618971, 1/19)
- SOX9: campomelic dysplasia (OMIM:114290, 1/5)
- SPART: Autosomal recessive spastic paraplegia type 20 (ORPHA:101000, frequent); Troyer syndrome (OMIM:275900)
- SPATA7 (spermatogenesis associated 7): Leber congenital amaurosis (ORPHA:65, occasional)
- SPECC1L (sperm antigen with calponin homology and coiled-coil domains 1 like): Teebi hypertelorism syndrome 1 (OMIM:145420, 1/2)
- SPEN (spen family transcriptional repressor): 1p36 deletion syndrome (ORPHA:1606, very frequent); Radio-Tartaglia syndrome (OMIM:619312, 33/33)
- SPG11: Juvenile amyotrophic lateral sclerosis (ORPHA:300605, occasional)
- SPG21: Autosomal recessive spastic paraplegia type 21 (ORPHA:101001, frequent)
- SPINK5: Netherton syndrome (ORPHA:634, frequent); Netherton syndrome (OMIM:256500, 5/11)
- SPOP: neurodevelopmental disorder with microcephaly and dysmorphic facies (OMIM:618828, 2/2)
- SPOUT1: neurodevelopmental disorder with poor growth, seizures, and brain abnormalities (OMIM:621154, 28/28)
- SPR: dopa-responsive dystonia due to sepiapterin reductase deficiency (OMIM:612716, 2/2)
- SPRED2: Noonan syndrome 14 (OMIM:619745, 3/4)
- SPTBN1 (spectrin beta, non-erythrocytic 1): developmental delay, impaired speech, and behavioral abnormalities (OMIM:619475, 28/28)
- SPTBN2: Spectrin-associated autosomal recessive cerebellar ataxia (ORPHA:352403, frequent); autosomal recessive spinocerebellar ataxia 14 (OMIM:615386, 3/3); spinocerebellar ataxia type 5 (OMIM:600224, 1/1)
- SPTBN4: neurodevelopmental disorder with hypotonia, neuropathy, and deafness (OMIM:617519)
- SPTLC1: Juvenile amyotrophic lateral sclerosis (ORPHA:300605, occasional)
- SPTLC2: Juvenile amyotrophic lateral sclerosis (ORPHA:300605, occasional)
- SRD5A3: SRD5A3-CDG (ORPHA:324737, very frequent); SRD5A3-congenital disorder of glycosylation (OMIM:612379, 4/4)
- SRP54: neutropenia, severe congenital, 8, autosomal dominant (OMIM:618752); Shwachman-Diamond syndrome 1 (OMIM:260400)
- SRPK3: intellectual developmental disorder, X-linked 114 (OMIM:301134, 7/7)
- SRPX2 (sushi repeat containing protein X-linked 2): Bilateral perisylvian polymicrogyria (ORPHA:98889, frequent)
- SRRM2: intellectual developmental disorder, autosomal dominant 72 (OMIM:620439, 22/22)
- SRSF1: neurodevelopmental disorder with dysmorphic facies and behavioral abnormalities (OMIM:620489, 16/16)
- SSR4: SSR4-CDG (ORPHA:370927, obligate); SSR4-congenital disorder of glycosylation (OMIM:300934, 9/9)
- ST3GAL5: GM3 synthase deficiency (OMIM:609056, 8/8)
- STAG1: STAG1-related intellectual disability-facial dysmorphism-gastroesophageal reflux syndrome (ORPHA:502434, very frequent); intellectual developmental disorder, autosomal dominant 47 (OMIM:617635)
- STAG2: Xq25 microduplication syndrome (ORPHA:521258, frequent); Holoprosencephaly 13, X-linked (OMIM:301043); Mullegama-Klein-Martinez syndrome (OMIM:301022)
- STAMBP: microcephaly-capillary malformation syndrome (OMIM:614261, 10/10)
- STAT2: pseudo-TORCH syndrome 3 (OMIM:618886, 2/2)
- STAT3: Isolated permanent neonatal diabetes mellitus (ORPHA:99885, frequent)
- STEEP1: intellectual developmental disorder, X-linked 107 (OMIM:301013, 6/6)
- STIL: Autosomal recessive primary microcephaly (ORPHA:2512, very frequent); microcephaly 7, primary, autosomal recessive (OMIM:612703, 11/11)
- STRADA: Polyhydramnios-megalencephaly-symptomatic epilepsy syndrome (ORPHA:500533, very frequent); polyhydramnios, megalencephaly, and symptomatic epilepsy (OMIM:611087)
- STS: Syndromic recessive X-linked ichthyosis (ORPHA:281090, frequent)
- STT3A: STT3A-congenital disorder of glycosylation (OMIM:615596, 2/2); STT3A-CDG (ORPHA:370921, obligate)
- STT3B: STT3B-CDG (ORPHA:370924, obligate); STT3B-congenital disorder of glycosylation (OMIM:615597, 1/1)
- STUB1: Autosomal recessive cerebellar ataxia due to STUB1 deficiency (ORPHA:412057, occasional)
- STX11: familial hemophagocytic lymphohistiocytosis 4 (OMIM:603552, 1/14)
- STX1B: generalized epilepsy with febrile seizures plus, type 9 (OMIM:616172, 5/29)
- STX3: retinal dystrophy and microvillus inclusion disease (OMIM:619446, 3/10); Microvillus inclusion disease (ORPHA:2290, frequent)
- STXBP1: STXBP1-related developmental and epileptic encephalopathy (ORPHA:599373, frequent)
- SUCLA2 (succinate-CoA ligase ADP-forming subunit beta): Mitochondrial DNA depletion syndrome, encephalomyopathic form with methylmalonic aciduria (ORPHA:1933, very frequent)
- SUCLG1: Fatal infantile lactic acidosis with methylmalonic aciduria (ORPHA:17, very frequent); mitochondrial DNA depletion syndrome 9 (OMIM:245400)
- SUFU: Joubert syndrome 32 (OMIM:617757, 4/4); Isolated Joubert syndrome (ORPHA:475, very frequent)
- SUGCT: Glutaric acidemia type 3 (ORPHA:35706, occasional)
- SUMF1: Multiple sulfatase deficiency (ORPHA:585, very frequent); mucosulfatidosis (OMIM:272200)
- SUOX (sulfite oxidase): isolated sulfite oxidase deficiency (OMIM:272300, 1/1)
- SUPT16H: neurodevelopmental disorder with dysmorphic facies and thin corpus callosum (OMIM:619480, 5/5)
- SURF1: mitochondrial complex IV deficiency, nuclear type 1 (OMIM:220110)
- SUZ12 (SUZ12 polycomb repressive complex 2 subunit): Imagawa-Matsumoto syndrome (OMIM:618786, 10/13); Weaver syndrome (ORPHA:3447, very frequent)
- SV2A: developmental and epileptic encephalopathy 113 (OMIM:620772, 2/2)
- SYNE1 (spectrin repeat containing nuclear envelope protein 1): Juvenile amyotrophic lateral sclerosis (ORPHA:300605, occasional)
- SYNGAP1: intellectual developmental disorder, autosomal dominant 5 (OMIM:612621, 3/3); Non-specific early-onset epileptic encephalopathy (ORPHA:442835, frequent); Epilepsy with myoclonic-atonic seizures (ORPHA:1942, very rare); 1 more
- SYNJ1: Non-specific early-onset epileptic encephalopathy (ORPHA:442835, frequent); developmental and epileptic encephalopathy, 53 (OMIM:617389, 2/2)
- SYT1 (synaptotagmin 1): infantile hypotonia-oculomotor anomalies-hyperkinetic movements-developmental delay syndrome (OMIM:618218)
- SYT14 (synaptotagmin 14): Autosomal recessive cerebellar ataxia-psychomotor delay syndrome (ORPHA:284271, very frequent); autosomal recessive spinocerebellar ataxia 11 (OMIM:614229, 2/2)
- SZT2: Non-specific early-onset epileptic encephalopathy (ORPHA:442835, frequent)
- TACO1: mitochondrial complex IV deficiency, nuclear type 1 (OMIM:220110)
- TAF1: intellectual developmental disorder, X-linked, syndromic 33 (OMIM:300966); X-linked intellectual disability-global development delay-facial dysmorphism-sacral caudal remnant syndrome (ORPHA:480907, very frequent)
- TAF13: intellectual developmental disorder, autosomal recessive 60 (OMIM:617432, 4/4); Autosomal recessive primary microcephaly (ORPHA:2512, very frequent)
- TAF2: microcephaly-thin corpus callosum-intellectual disability syndrome (OMIM:615599, 4/4); Microcephaly-thin corpus callosum-intellectual disability syndrome (ORPHA:397951, frequent)
- TAF6 (TATA-box binding protein associated factor 6): Alazami-Yuan syndrome (OMIM:617126, 2/2)
- TAF8 (TATA-box binding protein associated factor 8): neurodevelopmental disorder with severe motor impairment, absent language, cerebral hypomyelination, and brain atrophy (OMIM:619972, 1/1)
- TAFAZZIN: Barth syndrome (OMIM:302060, 1/5)
- TALDO1: Transaldolase deficiency (ORPHA:101028, occasional)
- TAMM41 (TAM41 mitochondrial translocator assembly and maintenance homolog): combined oxidative phosphorylation deficiency 56 (OMIM:620139, 3/3)
- TANGO2: recurrent metabolic encephalomyopathic crises-rhabdomyolysis-cardiac arrhythmia-intellectual disability syndrome (OMIM:616878, 14/14); Recurrent metabolic encephalomyopathic crises-rhabdomyolysis-cardiac arrhythmia-intellectual disability syndrome (ORPHA:480864, very frequent)
- TAOK1: developmental delay with or without intellectual impairment or behavioral abnormalities (OMIM:619575, 24/28)
- TARDBP: Juvenile amyotrophic lateral sclerosis (ORPHA:300605, occasional)
- TARS1: Trichothiodystrophy (ORPHA:33364, occasional)
- TARS2: combined oxidative phosphorylation defect type 21 (OMIM:615918, 1/1)
- TASP1: Suleiman-El-Hattab syndrome (OMIM:618950, 4/4)
- TBC1D20: Micro syndrome (ORPHA:2510, very frequent)
- TBC1D23: pontocerebellar hypoplasia, type 11 (OMIM:617695, 7/7)
- TBC1D24: Myoclonic epilepsy of infancy (ORPHA:86909, occasional); familial infantile myoclonic epilepsy (OMIM:605021, 4/4); DOORS syndrome (ORPHA:79500, very frequent); 3 more
